Organism: Dictyostelium discoideum
Source: Gene Ontology annotations
Aspect: molecular function
Evidence codes: IBA biological aspect of ancestor; NAS non-traceable author statement

Genes annotated directly (2):
- DDB_G0271968 (hypothetical protein): enables, IBA
- comA (actin binding protein): enables, NAS PMID:8635456

GO term: D-mannose binding
Binding to mannose, a monosaccharide hexose, stereoisomeric with glucose, that occurs naturally only in polymerized forms called mannans.
Identifier: GO:0005537
Parent terms: is a monosaccharide binding
